Kinase: EPHB1 (EPH receptor B1)
Species: Homo sapiens
Database: KEA3, PhosphoNetworks.rawKSI library
Content: substrates found on protein microarrays (PhosphoNetworks)

Substrates (31):
EXOSC7, RSBN1, NFATC4, RAG2, CD99L2, NCAPG, KLHL25, CSRP3, CNOT10, MT-CO1, ANKRD1, MYRF, AIRE, MAPK7, HMGN3, EIF4A2, TEAD3, ID4, PINX1, POP7, WWTR1, ZNF502, TOX, EIF2AK2, HLCS,
SOX10, ZDHHC11, TSC22D3, NACC2, ZNF221, WDR45B
